Organism: Candida albicans SC5314
Source: Gene Ontology annotations
Aspect: biological process
Evidence codes: IEA electronic annotation

Genes annotated directly (2):
- MAD2 (spindle checkpoint protein): acts upstream of or within, IEA
- BUB1 (protein kinase): acts upstream of or within, IEA

GO term: meiosis I spindle assembly checkpoint signaling
Any spindle assembly checkpoint that is involved in meiosis I.
Identifier: GO:1905318
Synonyms: meiosis I spindle assembly checkpoint
Parent terms: is a meiotic spindle assembly checkpoint signaling; is a negative regulation of meiosis I
